Organism: Homo sapiens
Source: miEAA, miRWalk GO mature

microRNAs (28):
hsa-let-7i-5p, hsa-miR-1-3p, hsa-miR-103a-3p, hsa-miR-10a-5p, hsa-miR-124-3p, hsa-miR-125a-5p, hsa-miR-132-3p, hsa-miR-133a-3p, hsa-miR-145-5p, hsa-miR-155-5p, hsa-miR-16-5p, hsa-miR-204-5p, hsa-miR-21-5p, hsa-miR-214-3p, hsa-miR-22-3p, hsa-miR-221-3p, hsa-miR-222-3p, hsa-miR-24-3p, hsa-miR-25-3p, hsa-miR-26a-5p, hsa-miR-26b-5p, hsa-miR-30a-5p, hsa-miR-30c-5p, hsa-miR-31-5p, hsa-miR-335-5p,
hsa-miR-423-5p, hsa-miR-615-3p, hsa-miR-92a-3p

microRNA set: GO0030833 regulation of actin filament polymerization
